HARA
Homo sapiens, Harmonizome dataset DepMap CRISPR Gene Dependency

cell line derived from lung (Cancer Cell Line Encyclopedia)

Link: https://depmap.org/portal/cell_line/ACH-000843
Set type: cell line
Association: gene-cell line associations by sensitivity of cell line to gene knockdown
Measurement: relative cell proliferation

Genes (294):
LRRC4C, SLC1A2, PDHX, PAMR1, FJX1, CD44, COMMD9, HAT1, ARFGEF1, PPP6R1, E2F4, H4C13, OR6C70, SKIC3, ATAD3A, PRKD2, MT1A, MARCHF7, TEC, SLC7A8, RAG1, ABHD16B, PPP1R12C, LDLRAD3, FGB,
FBXL12, ZNF580, OR6K3, DLAT, ZNF835, CRY2, RBBP7, SIGLEC15, GID8, ZNF628, PHF21A, PEPD, AVEN, GDPD2, RHOV, DHRS2, DRP2, GALNT5, ZNF581, TTLL5, H2BC14, ZKSCAN4, SSC5D, OR5M3, CEP57,
SKIC2, SLC14A2, FCRLB, GRB7, COX6B2, ISOC2, OSR2, ERBB3, FDFT1, ZNF354B, HLA-A, MDH2, RBFOX1, NLGN3, OR10H1, TXNDC17, KL, MED16, IPO4, ZNF799, MANEAL, METTL2A, KRTAP3-2, UNC79, DCST2,
ICMT, TP63, OR2A25, FOXL2, TRPC7, H4C5, ZSWIM4, FNDC1, NLRP5, OR5H2, CEBPD, EDA, USP17L13, TP73, ADD2, OR4D1, TDP2, NSD3, CDK8, PGP, DDB2, RIF1, MAPK8IP1, KCNJ3, CLCN7,
AGK, FZR1, SLC16A1, RIMBP3, ZNF486, NIPA1, H3-3B, DPYSL5, EDF1, UBA7, LARP1, LHX9, H2BC10, HIC2, EPS8L1, PCNT, MAS1L, SBSPON, TLE6, CCDC144A, TEKT4, DMAC1, ITGB1, HBZ, RHOXF2B,
BSG, ZC3H12B, SCO1, TANC1, USP28, MAPK14, ANKZF1, RBFA, SLC37A2, UAP1, H2BC17, ERBB2, GPR150, SBK2, SLC12A3, PRR23B, G6PD, TIMM17A, TSC1, FREY1, FST, RASL10B, CHAC1, MED23, FZD9,
IREB2, SLC35G2, RNF41, CD300LB, ZNF787, TRIM44, DEFB131A, H3C10, UPK1B, NOTCH3, HLA-B, PRSS3, SV2A, TMEM131, TRIM42, CREBL2, NCF1, FOXE1, PDHB, TP53BP1, OR10A7, TEX11, UROC1, GSX1, SEMA5B,
RHBDD3, TNNI3, FAP, FDX1, MRRF, NMNAT3, CALCRL, VPS53, OR2W1, GNG8, MAGI3, TSC2, OR7C2, LBX1, DHX40, PRR23A, CD151, RET, LEMD2, POLR2M, NXNL2, GRM6, CSMD3, AGAP9, RABIF,
TRIM17, CFAP410, SLFN5, CASR, OR2AG1, INPPL1, TMEM204, OR6C65, RTL5, SLC7A1, DNAJB6, NME6, HELZ, SV2C, H4C4, IWS1, JPH1, PF4V1, SLC15A3, HSPBP1, C11orf87, GSTT2B, HNRNPA2B1, DHX35, ADAMTSL4,
TNFRSF19, KIFC3, PAK6, MMACHC, RPIA, SDSL, ZMYND19, IRX3, DCAF15, IL11, BARHL2, SBK1, UQCC4, FIS1, SYT5, KMT2A, CHD8, NAV1, TIMM8A, DBNDD2, ASCC3, AMBRA1, TMEM143, USP2, MTRR,
DLGAP4, CCNC, MEAF6, SFT2D3, CCL1, IMMT, IL36R, DNAJC13, IBA57, SP1, TOMM7, TRAF6, CNTN6, POT1, HLF, BICRA, GPR27, MARVELD3, COA4, MED25, ATP6V0E1, FBXW9, OR4N2, RILP, NKAPD1,
RNASE13, SLC16A7, NTN1, LCMT2, SERPINB12, SPRR4, OTOP3, SUB1, MPHOSPH8, AKAP8L, TCF19, KIF2A, PQBP1, PBXIP1, TFAP4, MTHFD1, RAPGEF1, GSTA2, CEP55
